Organism: Danio rerio
Source: FishEnrichr library Phenotype GeneRIF Predicted zscore
Set type: genes predicted for the term from their co-expression with genes already linked to it

Genes (65):
add3a amh angptl1a bag3 calcrla casp8 ccdc80 ccl25b cldnk cnn2 crispld2 cxcl18b cxcr4b cyp1c1 dpt ednraa egfra fosab fosl2 foxc1a foxc1b gata5 gdnfa gna12a hspa12b
id3 ifitm1 il6st itga5 jam2a jdp2b jun kank2 klf4 lpar1 ltbp3 mmp14a mmp2 msna mvp nkx2-5 p4ha2 ppp1r14aa ptges rac2 rap1b scinlb sdc4 snx5 socs3a
spry4 stat3 stat6 tcf21 tfpi2 tgfb1a tgfb2 timp2a tmem88a tnfrsf1a tnnt2a twist1a urp1 usb1 vegfaa

Set: pronephric glomerulus
